Organism: Rattus norvegicus
Source: Alliance of Genome Resources disease annotations
Evidence codes: IEA electronic annotation

Associated genes (5):
- Foxp3 (forkhead box P3): implicated via orthology, IEA based on Foxp3 (Mmu)
- Was (WASP actin nucleation promoting factor): implicated via orthology, IEA based on WAS (Hsa), Was (Mmu), wasb (Dre)
- Washc4 (WASH complex subunit 4): implicated via orthology, IEA based on Washc4 (Mmu)
- Wasl (WASP like actin nucleation promoting factor): implicated via orthology, IEA based on LAS17 (Sce)
- Wipf1 (WAS/WASL interacting protein family, member 1): implicated via orthology, IEA based on WIPF1 (Hsa)

Disease: Wiskott-Aldrich syndrome
A syndrome that is characterized by abnormal immune system function and a reduced ability to form blood clots resulting from a decrease in the number and size of blood cell fragments involved in clotting (microthrombocytopenia).
Identifier: DOID:9169
Synonyms: Aldrich syndrome; eczema-thrombocytopenia-immunodeficiency syndrome; eczema-thrombocytopenia-immunodeficiency syndromes; IMD2; immunodeficiency 2; WAS
Parent terms: is a X-linked recessive disease; is a hemorrhagic disease; is a lymphopenia; is a Inherited Blood Coagulation Disease
